Cell type: Neuroglial cells, Skin
Species: Homo sapiens
Database: singleCellBase
Subtypes: Neuroectoderm-like cells; CNC-like cells; CNC-cell-derived mesenchyme
Papers: Hair-bearing human skin generated entirely from pluripotent stem cells
Tissue: Skin

Markers, PMID 32494013 (2):
HES5 PAX6

Markers, PMID 32494013 (3):
- PAX3 (paired box 3)
- PLP1 (proteolipid protein 1)
- SOX10 (SRY-box transcription factor 10)

Markers, PMID 32494013 (3):
- MEF2C (myocyte enhancer factor 2C)
- NR2F1 (nuclear receptor subfamily 2 group F member 1)
- TWIST1 (twist family bHLH transcription factor 1)
